# ZNF600 (zinc finger protein 600)

Organism: Homo sapiens
Source: TransmiR v3, ChIP-seq

Level 1: binding at a predicted promoter (77):
hsa-mir-5087, hsa-mir-8076, hsa-mir-21, hsa-mir-6759, hsa-mir-3177, hsa-mir-1843, hsa-mir-6513, hsa-mir-4710, hsa-mir-6740, hsa-mir-181a-2, hsa-mir-1296, hsa-mir-1284, hsa-mir-4477a, hsa-mir-9-1, hsa-mir-4422, hsa-mir-6865, hsa-mir-4517, hsa-mir-548e, hsa-mir-564, hsa-mir-718, hsa-mir-132, hsa-mir-5186, hsa-mir-3913-1, hsa-mir-9898, hsa-mir-6864,
hsa-mir-6785, hsa-mir-4688, hsa-mir-6131, hsa-mir-4716, hsa-mir-4503, hsa-mir-4326, hsa-mir-4737, hsa-mir-326, hsa-mir-1281, hsa-mir-4513, hsa-mir-10399, hsa-mir-3194, hsa-mir-4466, hsa-mir-3913-2, hsa-mir-3919, hsa-mir-12136, hsa-mir-548c, hsa-mir-4521, hsa-mir-4638, hsa-mir-1302-10, hsa-mir-6843, hsa-mir-219a-1, hsa-mir-6132, hsa-mir-4804, hsa-mir-1255b-2,
hsa-mir-212, hsa-mir-1303, hsa-mir-6808, hsa-mir-9-2, hsa-mir-3675, hsa-mir-6077, hsa-mir-582, hsa-mir-6881, hsa-mir-375, hsa-mir-1292, hsa-mir-5002, hsa-mir-1302-3, hsa-mir-922, hsa-mir-1913, hsa-mir-3140, hsa-mir-3183, hsa-mir-4301, hsa-mir-4428, hsa-mir-5690, hsa-mir-4706, hsa-mir-6737, hsa-mir-6859-2, hsa-mir-92b, hsa-mir-6762, hsa-mir-181b-2,
hsa-mir-6083, hsa-mir-4287

Level 2: binding at a promoter supported by high-throughput data (65):
- hsa-mir-1178
- hsa-mir-1200
- hsa-mir-1539
- hsa-mir-194-1
- hsa-mir-215
- hsa-mir-2277
- hsa-mir-3120
- hsa-mir-3121
- hsa-mir-320b-2
- hsa-mir-3662
- hsa-mir-424
- hsa-mir-4427
- hsa-mir-4451
- hsa-mir-4458
- hsa-mir-4500
- hsa-mir-450a-1
- hsa-mir-450a-2
- hsa-mir-450b
- hsa-mir-4512
- hsa-mir-4515
- hsa-mir-4633
- hsa-mir-4642
- hsa-mir-4666a
- hsa-mir-4677
- hsa-mir-4707
- hsa-mir-4730
- hsa-mir-4742
- hsa-mir-4782
- hsa-mir-5006
- hsa-mir-5009
- hsa-mir-503
- hsa-mir-5089
- hsa-mir-5091
- hsa-mir-5094
- hsa-mir-542
- hsa-mir-548aa-2
- hsa-mir-548o-2
- hsa-mir-548t
- hsa-mir-551b
- hsa-mir-555
- hsa-mir-5584
- hsa-mir-5585
- hsa-mir-5586
- hsa-mir-562
- hsa-mir-5682
- hsa-mir-5687
- hsa-mir-580
- hsa-mir-605
- hsa-mir-614
- hsa-mir-625
- hsa-mir-632
- hsa-mir-6508
- hsa-mir-6734
- hsa-mir-6784
- hsa-mir-6806
- hsa-mir-6840
- hsa-mir-6841
- hsa-mir-6854
- hsa-mir-6857
- hsa-mir-6859-3
- hsa-mir-6866
- hsa-mir-6878
- hsa-mir-6879
- hsa-mir-762
- hsa-mir-877
